microRNA set: GO0030219 megakaryocyte differentiation
Species: Homo sapiens
Database: miEAA, miRWalk GO mature

microRNAs (27):
hsa-let-7a-5p, hsa-let-7b-5p, hsa-let-7f-5p, hsa-miR-1-3p, hsa-miR-124-3p, hsa-miR-125a-5p, hsa-miR-1260b, hsa-miR-133a-3p, hsa-miR-149-5p, hsa-miR-16-5p, hsa-miR-186-5p, hsa-miR-204-5p, hsa-miR-21-5p, hsa-miR-211-5p, hsa-miR-218-5p, hsa-miR-22-3p, hsa-miR-223-3p, hsa-miR-27a-3p, hsa-miR-29b-3p, hsa-miR-335-5p, hsa-miR-374b-5p, hsa-miR-375-3p, hsa-miR-379-5p, hsa-miR-484, hsa-miR-625-5p,
hsa-miR-98-5p, hsa-miR-99b-5p
